developmental and epileptic encephalopathy 69
Homo sapiens, Alliance of Genome Resources disease annotations

A developmental and epileptic encephalopathy characterized by early-onset refractory seizures, hypotonia, and profoundly impaired development that has material basis in heterozygous mutation in the CACNA1E gene on chromosome 1q25.3.

Identifier: DOID:0112205
Synonyms: CACNA1E-RELATED CONDITION; DEE69; early infantile epileptic encephalopathy 69; EIEE69
Parent terms: is a early infantile epileptic encephalopathy; is a autosomal dominant disease; is a developmental and epileptic encephalopathy
Evidence codes: IAGP association of genotype and phenotype

Associated genes (1):
- CACNA1E (calcium voltage-gated channel subunit alpha1 E): implicated, IAGP
